Organism: Homo sapiens
Source: Alliance of Genome Resources disease annotations
Evidence codes: IAGP association of genotype and phenotype

Associated genes (1):
- FTL (ferritin light chain): implicated, IAGP PMID:18854324; IAGP PMID:17142829; IAGP PMID:19117339; 1 more

Disease: neurodegeneration with brain iron accumulation 3
A neurodegeneration with brain iron accumulation that has material basis in autosomal dominant inheritance of mutation in the FTL gene on chromosome 19q13.33.
Identifier: DOID:0110737
Synonyms: adult basal ganglia disease; basal ganglia disease, adult-onset; ferritin-related neurodegeneration; hereditary ferritinopathy; NBIA3; neuroferritinopathy
Parent terms: is a autosomal dominant disease; is a neurodegeneration with brain iron accumulation
